Organism: Mus musculus
Source: Mouse Genome Informatics, Mammalian Phenotype annotations of single-gene genotypes

Genes whose perturbation gives this phenotype (4):
- Lmx1a (LIM homeobox transcription factor 1 alpha): Lmx1a<bsd>/Lmx1a<bsd> PMID:23226461
- Six1 (sine oculis-related homeobox 1): Six1<Cwe>/Six1<Cwe> PMID:19389353
- Tbx1 (T-box 1): Tbx1<tm1Pa>/Tbx1<tm1Pa> PMID:15652707
- Vangl2 (VANGL planar cell polarity 2): Vangl2<tm2.2Mdea>/Vangl2<tm2.2Mdea> PMID:23986237

Phenotype: inner ear hypoplasia
decrease in the number of normal cells in normal arrangement in the inner ear, typically resulting in decreased size
Identifier: MP:0006286
Synonyms: hypoplastic inner ear
Parent terms: is a abnormal inner ear morphology
